Organism: Homo sapiens
Source: Enrichr library Rare Diseases AutoRIF Gene Lists
Set type: genes associated with a disease
Resource: https://amp.pharm.mssm.edu/geneshot/

Genes (51):
- ABCD1 (ATP binding cassette subfamily D member 1)
- ABCD3 (ATP binding cassette subfamily D member 3)
- ADORA1 (adenosine A1 receptor)
- AGPS (alkylglycerone phosphate synthase)
- AIF1 (allograft inflammatory factor 1)
- AMN (amnion associated transmembrane protein)
- ATM (ATM serine/threonine kinase)
- BCR (BCR activator of RhoGEF and GTPase)
- CGA (glycoprotein hormones, alpha polypeptide)
- CNP (2',3'-cyclic nucleotide 3' phosphodiesterase)
- COIL (coilin)
- CUL4A (cullin 4A)
- DBP (D-box binding PAR bZIP transcription factor)
- DDB1 (damage specific DNA binding protein 1)
- EHHADH (enoyl-CoA hydratase and 3-hydroxyacyl CoA dehydrogenase)
- ERG (ETS transcription factor ERG)
- FAR1 (fatty acyl-CoA reductase 1)
- FIS1 (fission, mitochondrial 1)
- GNPAT (glyceronephosphate O-acyltransferase)
- HSD17B4 (hydroxysteroid 17-beta dehydrogenase 4)
- MFF (mitochondrial fission factor)
- NBR1 (NBR1 autophagy cargo receptor)
- NES (nestin)
- PEX1 (peroxisomal biogenesis factor 1)
- PEX10 (peroxisomal biogenesis factor 10)
- PEX11A (peroxisomal biogenesis factor 11 alpha)
- PEX11B (peroxisomal biogenesis factor 11 beta)
- PEX11G (peroxisomal biogenesis factor 11 gamma)
- PEX12 (peroxisomal biogenesis factor 12)
- PEX13 (peroxisomal biogenesis factor 13)
- PEX14 (peroxisomal biogenesis factor 14)
- PEX16 (peroxisomal biogenesis factor 16)
- PEX19 (peroxisomal biogenesis factor 19)
- PEX2 (peroxisomal biogenesis factor 2)
- PEX26 (peroxisomal biogenesis factor 26)
- PEX3 (peroxisomal biogenesis factor 3)
- PEX5 (peroxisomal biogenesis factor 5)
- PEX5L (peroxisomal biogenesis factor 5 like)
- PEX6 (peroxisomal biogenesis factor 6)
- PEX7 (peroxisomal biogenesis factor 7)
- PHEX (phosphate regulating endopeptidase X-linked)
- PIPOX (pipecolic acid and sarcosine oxidase)
- PRX (periaxin)
- PTS (6-pyruvoyltetrahydropterin synthase)
- RBX1 (ring-box 1)
- REN (renin)
- SP1 (Sp1 transcription factor)
- SQSTM1 (sequestosome 1)
- SRC (SRC proto-oncogene, non-receptor tyrosine kinase)
- ULK1 (unc-51 like autophagy activating kinase 1)
- VDAC2 (voltage dependent anion channel 2)

Set: Peroxisome biogenesis disorders
